Organism: Mus musculus
Source: singleCellBase
Tissue: Islets

Markers, PMID 32200801 (3):
- Cldn10 (claudin 10)
- Epcam (epithelial cell adhesion molecule)
- Krt8 (keratin 8)

Cell type: Epithelial cells, Islets
Papers: Long-Term Expansion of Pancreatic Islet Organoids from Resident Procr + Progenitors
